Organism: Mus musculus
Source: Enrichr library WikiPathways 2016
Set type: genes taking part in a curated pathway
Resource: http://www.wikipathways.org/index.php/Download_Pathways

Genes (32):
- Ifngr1 (interferon gamma receptor 1)
- Jak1 (Janus kinase 1)
- Spi1 (Spi-1 proto-oncogene)
- Ifit2 (interferon-induced protein with tetratricopeptide repeats 2)
- Socs3 (suppressor of cytokine signaling 3)
- Irf4 (interferon regulatory factor 4)
- H4c3 (H4 clustered histone 3)
- Icam1 (intercellular adhesion molecule 1)
- Irf1 (interferon regulatory factor 1)
- Tap1 (transporter 1, ATP-binding cassette, sub-family B (MDR/TAP))
- Il1b (interleukin 1 beta)
- Cybb (cytochrome b-245, beta polypeptide)
- Socs1 (suppressor of cytokine signaling 1)
- Jak2 (Janus kinase 2)
- Nos2 (nitric oxide synthase 2, inducible)
- Stat1 (signal transducer and activator of transcription 1)
- Ifnb1 (interferon beta 1, fibroblast)
- Ptpn11 (protein tyrosine phosphatase, non-receptor type 11)
- Prkcd (protein kinase C, delta)
- Isg15 (ISG15 ubiquitin-like modifier)
- Gbp3 (guanylate binding protein 3)
- REG1A
- Cxcl10 (C-X-C motif chemokine ligand 10)
- Ifngr2 (interferon gamma receptor 2)
- Irf9 (interferon regulatory factor 9)
- Psmb9 (proteasome (prosome, macropain) subunit, beta type 9 (large multifunctional peptidase 2))
- Ifng (interferon gamma)
- Eif2ak2 (eukaryotic translation initiation factor 2-alpha kinase 2)
- Irf2 (interferon regulatory factor 2)
- Irf8 (interferon regulatory factor 8)
- Stat2 (signal transducer and activator of transcription 2)
- Ciita (class II transactivator)

Set: Type II interferon signaling (IFNG) Mus musculus WP1253
